# spinocerebellar ataxia 46

Organism: Rattus norvegicus
Source: Alliance of Genome Resources disease annotations
Evidence codes: IEA electronic annotation

An autosomal dominant cerebellar ataxia that has material basis in heterozygous mutation in the PLD3 gene on chromosome 19q13.

Associated genes (1):
- Pld3 (phospholipase D family, member 3): implicated via orthology, IEA based on PLD3 (Hsa)

Identifier: DOID:0080288
Synonyms: autosomal dominant spinocerebellar ataxia 46 with sensory axonal neuropathy; PLD3-related condition; SCA46
Parent terms: is a autosomal dominant cerebellar ataxia
